Neo1
Mus musculus, miEAA, miRTarBase mature

microRNAs (3):
mmu-miR-136-5p mmu-miR-15a-5p mmu-miR-1969
